Organism: Caenorhabditis elegans
Source: Gene Ontology annotations
Aspect: molecular function
Evidence codes: IBA biological aspect of ancestor; IEA electronic annotation

Genes annotated directly (1):
- trm-61A: enables, IEA; IBA

GO term: tRNA (adenine(58)-N1)-methyltransferase activity
Catalysis of the reaction: adenosine(58) in tRNA + S-adenosyl-L-methionine = H+ + N(1)-methyladenosine(58) in tRNA + S-adenosyl-L-homocysteine.
Identifier: GO:0160107
Synonyms: tRNA (adenine(58)-N(1))-methyltransferase activity; tRNA (m(1)A(58)) methyltransferase; tRNA m(1)A(58) methyltransferase
Parent terms: is a tRNA (adenine) methyltransferase activity
